tRNA queuosine(34) biosynthetic process from salvaged queuosine or its precursors
Homo sapiens, Gene Ontology annotations

The chemical reactions and pathways resulting in the formation of tRNA queuosine(34) by salvaging available queuosine or precursors of queuosine (preQ0 or preQ1).

Identifier: GO:0160254
Parent terms: is a tRNA queuosine(34) biosynthetic process
Aspect: biological process
Evidence codes: IDA direct assay

Genes annotated directly (2):
- QNG1 (Q-nucleotide N-glycosylase 1): involved in, IDA PMID:36610787
- SLC35F2 (solute carrier family 35 member F2): involved in, IDA PMID:40526720
